GO term: collecting duct development
Species: Rattus norvegicus
Database: Gene Ontology annotations
Description: The process whose specific outcome is the progression of a collecting duct over time, from its formation to the mature structure. The collecting duct responds to vasopressin and aldosterone to regulate water, electrolyte and acid-base balance. It is the final common path through which urine flows before entering the ureter and then emptying into the bladder.
Identifier: GO:0072044
Parent terms: is a tube development; is a animal gross anatomical part developmental process; part of kidney development
Child terms with annotated genes: outer medullary collecting duct development (1); inner medullary collecting duct development (3); metanephric collecting duct development (10)
Aspect: biological process
Evidence codes: IEA electronic annotation; ISO sequence orthology

Genes annotated directly (5):
- Notch1 (notch receptor 1): involved in, IEA; ISO
- Umod (uromodulin): acts upstream of or within, ISO
- Spp1 (secreted phosphoprotein 1): acts upstream of or within, ISO
- Wnt9b (Wnt family member 9B): acts upstream of or within, ISO
- Tfap2b (transcription factor AP-2 beta): involved in, ISO

Further genes annotated to more specific terms (11):
- Akr1b1 (aldo-keto reductase family 1 member B1)
- Aqp2 (aquaporin 2)
- Calb1 (calbindin 1)
- Dact2 (dishevelled-binding antagonist of beta-catenin 2)
- Dlg5 (discs large MAGUK scaffold protein 5)
- Pax2 (paired box 2)
- Pax8 (paired box 8)
- Pkd1 (polycystin 1, transient receptor potential channel interacting)
- Ptch1 (patched 1)
- Shh (sonic hedgehog signaling molecule)
- Wnt7b (Wnt family member 7B)
